Set: regulation of locomotion involved in locomotory behavior (GO:0090325)
Species: Caenorhabditis elegans
Database: WormEnrichr library GO Biological Process AutoRIF Predicted zscore
Set type: genes predicted for the term from their co-expression with genes already linked to it

Genes (200):
flp-13, snt-4, exp-2, npr-2, ptp-3, unc-1, snt-1, lgc-50, pde-3, srsy-2, F54G2.1, unc-103, lgc-39, lgc-46, drn-1, npr-7, gpa-7, T12A7.2, hda-4, F21D12.3, pde-4, ZC581.9, gnrr-4, cpx-2, plc-1,
cab-1, qui-1, dyn-1, jnk-1, nep-26, daf-5, T28D6.5, mgl-2, frm-8, pll-1, unc-17, lev-10, cho-1, dgk-1, nanp-1, dmsr-8, mpz-1, unc-10, nrsn-1, unc-7, mfsd-6, unc-16, kin-1, amt-3, nrx-1,
unc-73, gpcp-1, ptl-1, sipa-1, K05F1.6, ckr-2, cpna-5, klu-1, F19C6.3, dop-5, flp-7, unc-18, eat-4, aex-3, lgc-56, nssp-70, abts-3, klu-2, flp-6, egl-8, gbb-2, H01G02.3, kcnl-1, cest-19, avr-14,
zig-5, sul-2, camt-1, F20D6.8, unc-41, mec-1, F10E7.9, cha-1, flp-18, tpa-1, K09E9.4, glb-25, syd-1, clip-1, gar-1, ncx-4, trp-1, ida-1, grk-2, nhr-157, gbb-1, frpr-18, rab-3, rgs-6, nep-11,
aat-5, nhr-88, H10E21.5, VM106R.1, unc-77, C03H5.6, glc-3, nlp-3, dop-2, gar-2, egl-21, npr-3, mgl-3, cfi-1, hif-1, egl-2, ilcr-1, flp-1, lin-14, F54C9.7, tom-1, nlp-14, tag-180, rga-6, pghm-1,
pde-1, dgk-3, nep-21, dmsr-1, nlp-13, kcc-2, unc-31, sbt-1, rimb-1, aexr-3, T07F12.4, nlp-8, cdka-1, pdf-1, twk-7, rbf-1, dkf-2, saeg-1, C26D10.6, klp-4, W05H12.1, F28E10.1, olrn-1, tax-6, bug-1,
atln-2, inx-1, unc-104, clh-2, twk-2, F32B5.7, tbc-8, nlp-18, daf-37, pdfr-1, kcnl-2, unc-80, unc-36, crf-1, scd-2, prhg-1, tyra-3, cah-6, snt-3, sue-1, rpy-1, arcp-1, shl-1, mef-2, nca-2,
xbx-5, unc-9, glb-24, trk-1, gpa-3, egl-10, dgk-5, marc-5, ZK265.7, kvs-3, flp-3, pitp-1, cal-4, M03C11.1, Y54G2A.26, trp-2, pdf-2, pkc-1, nhr-1, jip-1, DH11.5, unc-2, seb-3, nssp-61, unc-79
